Organism: Homo sapiens
Source: Harmonizome dataset HPO Gene-Disease Associations
Set type: phenotype
Association: gene-phenotype associations by mapping disease genes to disease phenotypes
Measurement: association by data aggregation

Genes (85):
- ADA2 (adenosine deaminase 2)
- SCNN1G (sodium channel epithelial 1 subunit gamma)
- CST3 (cystatin C)
- NOD2 (nucleotide binding oligomerization domain containing 2)
- IL10 (interleukin 10)
- GTF2IRD1 (GTF2I repeat domain containing 1)
- COL4A1 (collagen type IV alpha 1 chain)
- JAK2 (Janus kinase 2)
- MYD88 (MYD88 innate immune signal transduction adaptor)
- IL12RB2 (interleukin 12 receptor subunit beta 2)
- MEFV (MEFV innate immunity regulator, pyrin)
- PIK3CA (phosphatidylinositol-4,5-bisphosphate 3-kinase catalytic subunit alpha)
- BAZ1B (bromodomain adjacent to zinc finger domain 1B)
- ENG (endoglin)
- EPOR (erythropoietin receptor)
- GAA (alpha glucosidase)
- SMARCAL1 (SNF2 related chromatin remodeling annealing helicase 1)
- PRTN3 (proteinase 3)
- GTF2I (general transcription factor IIi)
- MT-ND5 (mitochondrially encoded NADH dehydrogenase 5)
- MT-TL1 (mitochondrially encoded tRNA leucine 1 (UUA/G))
- PTPN22 (protein tyrosine phosphatase non-receptor type 22)
- GDF2 (growth differentiation factor 2)
- PLOD3 (procollagen-lysine,2-oxoglutarate 5-dioxygenase 3)
- MT-ND4 (mitochondrially encoded NADH dehydrogenase 4)
- ACVRL1 (activin A receptor like type 1)
- MYH7 (myosin heavy chain 7)
- ACTG1 (actin gamma 1)
- MT-TS1 (mitochondrially encoded tRNA serine 1 (UCN))
- SNAP29 (synaptosome associated protein 29)
- ELN (elastin)
- MT-ND6 (mitochondrially encoded NADH dehydrogenase 6)
- MT-TQ (mitochondrially encoded tRNA glutamine)
- TET2 (tet methylcytosine dioxygenase 2)
- SCNN1B (sodium channel epithelial 1 subunit beta)
- TREX1 (three prime repair exonuclease 1)
- HLA-DPB1 (major histocompatibility complex, class II, DP beta 1)
- TP53 (tumor protein p53)
- MT-TW (mitochondrially encoded tRNA tryptophan)
- MLX (MAX dimerization protein MLX)
- SH2B3 (SH2B adaptor protein 3)
- HTRA1 (HtrA serine peptidase 1)
- GUCY1A1 (guanylate cyclase 1 soluble subunit alpha 1)
- MT-TF (mitochondrially encoded tRNA phenylalanine)
- APP (amyloid beta precursor protein)
- TLR4 (toll like receptor 4)
- IL23R (interleukin 23 receptor)
- ACTA2 (actin alpha 2, smooth muscle)
- IKBKG (inhibitor of nuclear factor kappa B kinase regulatory subunit gamma)
- PKD1 (polycystin 1, transient receptor potential channel interacting)
- CLIP2 (CAP-Gly domain containing linker protein 2)
- MT-CO1 (mitochondrially encoded cytochrome c oxidase I)
- PCNT (pericentrin)
- GCDH (glutaryl-CoA dehydrogenase)
- MT-CO2 (mitochondrially encoded cytochrome c oxidase II)
- SLC20A2 (solute carrier family 20 member 2)
- MT-TH (mitochondrially encoded tRNA histidine)
- TGFBR1 (transforming growth factor beta receptor 1)
- SMAD4 (SMAD family member 4)
- ACTB (actin beta)
- HLA-B (major histocompatibility complex, class I, B)
- LIMK1 (LIM domain kinase 1)
- GNAQ (G protein subunit alpha q)
- SLC19A2 (solute carrier family 19 member 2)
- GLA (galactosidase alpha)
- PRKAR1A (protein kinase cAMP-dependent type I regulatory subunit alpha)
- MT-ND1 (mitochondrially encoded NADH dehydrogenase 1)
- CALR (calreticulin)
- CTLA4 (cytotoxic T-lymphocyte associated protein 4)
- MT-TS2 (mitochondrially encoded tRNA serine 2 (AGU/C))
- C4A (complement C4A (Chido/Rodgers blood group))
- STAT4 (signal transducer and activator of transcription 4)
- TBL2 (transducin beta like 2)
- COL3A1 (collagen type III alpha 1 chain)
- CBS (cystathionine beta-synthase)
- IL12B (interleukin 12B)
- SLC2A10 (solute carrier family 2 member 10)
- NOTCH3 (notch receptor 3)
- MT-CO3 (mitochondrially encoded cytochrome c oxidase III)
- TNXB (tenascin XB)
- RFC2 (replication factor C subunit 2)
- THPO (thrombopoietin)
- HOXA1 (homeobox A1)
- TGFBR2 (transforming growth factor beta receptor 2)
- MPL (MPL proto-oncogene, thrombopoietin receptor)

Gene list: abnormality of cerebral artery
An anomaly of a cerebral artery. The cerebral arteries comprise three main pairs of arteries and their branches, which supply the cerebrum of the brain. These are the anterior cerebral artery, the middle cerebral artery, and the posterior cerebral artery. (Human Phenotype Ontology, HP_0009145)
Link: http://compbio.charite.de/hpoweb/showterm?id=HP:0009145
